Organism: Mus musculus
Source: Alliance of Genome Resources disease annotations
Evidence codes: IEA electronic annotation

Associated genes (1):
- Pnpla6 (patatin-like phospholipase domain containing 6): implicated via orthology, IEA based on PNPLA6 (Hsa)

Disease: hereditary spastic paraplegia 39
A hereditary spastic paraplegia that has material basis in mutation in the PNPLA6 gene on chromosome 19p13.
Identifier: DOID:0110790
Synonyms: autosomal recessive spastic paraplegia 39; autosomal recessive spastic paraplegia type 39; NTEMND; NTE-related motor neuron disorder; spastic paraplegia 39; spastic paraplegia due to neuropathy target esterase mutation
Parent terms: is a autosomal recessive disease; is a hereditary spastic paraplegia
